MAP2K1 (mitogen-activated protein kinase kinase 1)
Homo sapiens, KEA3, NetworKIN library

Content: substrates predicted by NetworKIN

Predicted substrates (170):
NCOR2, MOS, DUSP1, HIF1A, MCL1, KSR1, CREB1, PXN, MAPK14, EFNB1, EP300, SIRPA, FOSL2, PIK3CA, SMAD4, TRIB2, SLAMF1, KSR2, CASP9, ESR1, SYK, OCLN, POLDIP3, HRAS, LCK,
ARAF, MYC, RHOA, NFKBIA, MMP2, STAT3, PRKCI, NTN1, FLT1, DCC, PTEN, MTOR, EPHB6, MYOD1, PAK5, JUN, MAP3K4, HSPA8, MAPK8, XIAP, GRB10, PTGS2, NAB2, MAPK3, BCL2,
PEBP1, PI3, SHOC2, PIK3CG, FOSL1, FOS, GRB2, FGF2, YWHAB, PIK3CB, MMP3, BCL2L1, GAB2, CEBPB, BAD, EFNB2, MAP2K3, ATF2, CASP3, RUSC1, PAK4, MAPK11, YWHAZ, IQGAP1, PIK3R1,
DUSP6, ARRB1, PTPN3, MAP3K1, EGF, STAT1, PRKAR2A, FGFR1, GORASP2, JAK1, RAF1, PDK1, FGF1, CDK5, ITGB4, MAP2K1, MAP3K8, MAPK10, PRKCD, ERBB4, PDGFRB, MAPK9, MAPK8IP1, WNK1, JUNB,
FYN, JAK3, STAT5A, MAPK8IP3, TRAF6, AKT1, IRS1, CDC42, BECN1, GLI2, ZHX2, ARRB2, RELA, BRCA1, PPP2CB, SP1, YWHAH, PIK3CD, ELK1, MAP2K6, EPOR, EIF4EBP1, VRK2, PTK2B, PAK6,
YWHAG, PLA2G4A, SRC, IL2RB, ANXA1, BIRC6, SMAD3, ABI1, ACTA1, EGFR, EPHB1, KDR, MBP, IL2RG, PARP1, CFLAR, BLVRA, GRK2, ERBB2, PARVA, MAP2K4, PPP4R3B, PPP2R1A, CCND1, SETD2,
ERBB3, KIRREL1, SMAD1, RPS6KA4, PRKCZ, PPARG, RAD51, SOS1, SMAD2, CCNB1, EGR1, IL2RA, PAK2, JUND, PLAU, ARHGEF7, ATF1, BRAF, MAPK1, VAV1
